# Chronic Liver Failure

Organism: Homo sapiens
Source: DisGeNET, all sources
Class: Disease or Syndrome

Score 0.3 or more (4):
TSPO, MAOA, NOS1, ABCB4

Score 0.1 to 0.3 (14):
ALDOB, GPR35, HADHA, HADHB, SP110, MST1, AKR1D1, TCF4, ALMS1, EIF2AK3, RPGRIP1L, INPP5E, CC2D2A, TMEM67

Score below 0.1, mostly text-mined (7):
ALB BMAL2 IFNA2 PTX3 THPO PPP6R2 PNPLA3

UMLS: C2936476
